GO term: acrosome matrix dispersal
Species: Mus musculus
Database: Gene Ontology annotations
Description: The proteolytic digestion of components in the acrosomal matrix that occurs as part of the acrosome reaction. The process can occur either in the cumulus oophorous facilitating the penetration of it by the sperm, or at the zona pellucida allowing the sperm to reach the plasma membrane of the egg where the inner acrosomal membrane of the sperm can interact with the egg plasma membrane.
Identifier: GO:0002077
Parent terms: is a protein catabolic process; part of acrosome reaction
Aspect: biological process
Evidence codes: IEA electronic annotation; ISO sequence orthology

Genes annotated directly (1):
- Acr (acrosin prepropeptide): involved in, ISO; IEA
